# Failure to Thrive

Organism: Homo sapiens
Source: Rat Genome Database disease ontology annotations
Evidence codes: EXP inferred from experiment; IAGP association of genotype and phenotype; ISO sequence orthology

A condition of substandard growth or diminished capacity to maintain normal function.

Genes annotated directly (383):
- SNX14: IAGP from ClinVar; IAGP from ClinVar PMID:25439728
- GFER: IAGP from ClinVar PMID:25741868
- GRIA3: IAGP from ClinVar PMID:20716669
- FKTN: IAGP from ClinVar PMID:10545611
- SKI: IAGP from ClinVar PMID:19114989; IAGP from ClinVar PMID:23023332
- GABRA3: IAGP from ClinVar PMID:27572814
- ACADM: IAGP from ClinVar PMID:11346377
- EBF3: IAGP from ClinVar; IAGP from ClinVar PMID:25741868
- EGFR: IAGP from ClinVar PMID:25741868
- DHX9: IAGP from ClinVar PMID:25741868
- OGT: IAGP from ClinVar PMID:25741868
- HCFC1: IAGP from ClinVar PMID:28492532
- COL11A1: IAGP from ClinVar PMID:28492532
- ZNF335: IAGP from ClinVar PMID:25741868
- PRSS12: IAGP from ClinVar PMID:25167861
- TRNT1: IAGP from ClinVar PMID:28492532
- NBAS: IAGP from ClinVar PMID:25741868
- MAP2K1: IAGP from ClinVar PMID:25741868
- MYT1L: IAGP from ClinVar PMID:25741868
- NOTCH2: IAGP from ClinVar; IAGP from ClinVar PMID:25741868
- ATP7A: IAGP from ClinVar PMID:18414213
- COL1A1: IAGP from ClinVar; IAGP from ClinVar PMID:17078022
- POGZ: IAGP from ClinVar PMID:22542183; IAGP from ClinVar PMID:25741868
- NPC1: IAGP from ClinVar PMID:10521290
- CDC45: IAGP from ClinVar PMID:28492532
- POLR3A: IAGP from ClinVar PMID:25741868
- CARD11: IAGP from ClinVar PMID:28492532
- POC1A: IAGP from ClinVar PMID:25741868
- TNFRSF1A: IAGP from ClinVar PMID:25741868
- ERCC1: IAGP from ClinVar; IAGP from ClinVar PMID:25741868
- UBE3B: IAGP from ClinVar PMID:25741868
- ANTXR2: IAGP from ClinVar PMID:12973667
- LRP2: IAGP from ClinVar PMID:25741868
- SCNN1B: IAGP from ClinVar PMID:25741868
- FRMPD4: IAGP from ClinVar; IAGP from ClinVar PMID:25741868
- PCGF2: IAGP from ClinVar PMID:25533962
- RARA: IAGP from ClinVar PMID:15193451
- PIGK: IAGP from ClinVar PMID:25741868
- DOCK8: IAGP from ClinVar PMID:25741868
- DOK7: IAGP from ClinVar; IAGP from ClinVar PMID:25741868
- DMD: IAGP from ClinVar PMID:10909857
- SCN2A: IAGP from ClinVar; IAGP from ClinVar PMID:12620097; IAGP from ClinVar PMID:15048894; 1 more
- AFG2A: IAGP from ClinVar PMID:25741868
- PLOD1 (procollagen-lysine,2-oxoglutarate 5-dioxygenase 1): IAGP from ClinVar PMID:10874315
- ABCB11: IAGP from ClinVar PMID:10579978
- MYO15A (myosin XVA): IAGP from ClinVar PMID:17546645; IAGP from ClinVar PMID:24033266
- GAA: IAGP from ClinVar PMID:11949932
- CLCN3 (Cl-/H+ antiporter 3): IAGP from ClinVar PMID:25741868
- ISCA2: IAGP from ClinVar PMID:25539947
- GGCX: IAGP from ClinVar PMID:18800149
- SLC4A1: IAGP from ClinVar PMID:25741868
- LIAS: IAGP from ClinVar PMID:17576681; IAGP from ClinVar PMID:25741868
- FGF10: IAGP from ClinVar PMID:25741868
- MAP2K2: IAGP from ClinVar PMID:24033266
- ATRX: IAGP from ClinVar PMID:25741868
- NIPBL: IAGP from ClinVar PMID:25125236
- NRXN1: IAGP from ClinVar PMID:25741868
- TRIOBP: IAGP from ClinVar; IAGP from ClinVar PMID:24033266
- NLRP3: IAGP from ClinVar PMID:11687797
- NALCN: IAGP from ClinVar PMID:25741868; IAGP from ClinVar PMID:30167850
- ASXL3: IAGP from ClinVar; IAGP from ClinVar PMID:25741868
- STIL: IAGP from ClinVar PMID:18414213
- MAN1B1: IAGP from ClinVar PMID:28940310
- DYNC1H1: IAGP from ClinVar; IAGP from ClinVar PMID:23603762; IAGP from ClinVar PMID:25590979; 2 more
- STXBP1: IAGP from ClinVar PMID:18414213; IAGP from ClinVar PMID:20887364; IAGP from ClinVar PMID:26865513
- FBN1 (fibrillin 1): IAGP from ClinVar PMID:21594993
- KRAS: IAGP from ClinVar PMID:17056636; IAGP from ClinVar PMID:25741868
- CTSC: IAGP from ClinVar PMID:28492532
- MAGEL2 (MAGE family member L2): IAGP from ClinVar; IAGP from ClinVar PMID:25741868
- XIAP: IAGP from ClinVar PMID:19398375
- MC2R: IAGP from ClinVar PMID:25741868
- MVK: IAGP from ClinVar PMID:10369261; IAGP from ClinVar PMID:25741868
- ALDH18A1: IAGP from ClinVar PMID:25741868
- AARS1: IAGP from ClinVar PMID:25741868
- ATM (ATM serine/threonine kinase): IAGP from ClinVar PMID:11298136
- VARS2 (valyl-tRNA synthetase 2, mitochondrial): IAGP from ClinVar PMID:12345; IAGP from ClinVar PMID:25741868
- HIBCH: IAGP from ClinVar PMID:25741868
- KCNT1: IAGP from ClinVar PMID:25741868
- MEGF10: IAGP from ClinVar PMID:25741868
- SMARCAL1: IAGP from ClinVar PMID:25741868
- CTNNB1 (catenin beta 1): IAGP from ClinVar PMID:25741868
- BPTF: IAGP from ClinVar PMID:28942966
- FANCB: IAGP from ClinVar PMID:25741868
- KDM5C: IAGP from ClinVar; IAGP from ClinVar PMID:25666439; IAGP from ClinVar PMID:25741868
- CHRNB2: IAGP from ClinVar PMID:26467025
- SLC39A13: IAGP from ClinVar PMID:25741868
- PYCR1: IAGP from ClinVar PMID:19648921
- QRICH1: IAGP from ClinVar; IAGP from ClinVar PMID:25741868
- DDX11 (DEAD/H-box helicase 11): IAGP from ClinVar; IAGP from ClinVar PMID:25741868
- TMEM208: IAGP from ClinVar PMID:25741868
- CDH1 (cadherin 1): IAGP from ClinVar PMID:25741868
- TMEM67: IAGP from ClinVar PMID:20232449
- COL7A1: IAGP from ClinVar PMID:12787275; IAGP from ClinVar PMID:15509587; IAGP from ClinVar PMID:16971478
- RRM2B: IAGP from ClinVar PMID:25741868
- CLN3: IAGP from ClinVar PMID:28492532
- RNU6ATAC (RNA, U6atac small nuclear): IAGP from ClinVar PMID:25741868
- SMARCB1: IAGP from ClinVar PMID:18285426; IAGP from ClinVar PMID:23906836
- MPO: IAGP from ClinVar PMID:15108282
- EPG5: IAGP from ClinVar PMID:25741868
- TGFBR2: IAGP from ClinVar PMID:25741868
- PIGQ: IAGP from ClinVar PMID:16199547
- IGF1R: IAGP from ClinVar; IAGP from ClinVar PMID:25741868
- LMNA: IAGP from ClinVar PMID:12702809; IAGP from ClinVar PMID:25741868
- NECAP1: IAGP from ClinVar PMID:25741868
- EEF1A2: IAGP from ClinVar PMID:25741868
- ALPL: IAGP from ClinVar PMID:25741868
- TRIO: IAGP from ClinVar; IAGP from ClinVar PMID:25741868
- SLC33A1: IAGP from ClinVar PMID:32581362
- MTTP (microsomal triglyceride transfer protein): IAGP from ClinVar PMID:25741868
- CLTC: IAGP from ClinVar PMID:25741868
- SUCLG1: IAGP from ClinVar PMID:25741868
- SLC39A14 (solute carrier family 39 member 14): IAGP from ClinVar PMID:25741868; IAGP from ClinVar PMID:28492532
- PTEN: IAGP from ClinVar PMID:21828076
- EIF2S3: IAGP from ClinVar; IAGP from ClinVar PMID:25741868
- MAPK8IP3: IAGP from ClinVar PMID:25741868
- LZTR1: IAGP from ClinVar PMID:24362817
- DEAF1: IAGP from ClinVar; IAGP from ClinVar PMID:28492532
- TBCK: IAGP from ClinVar PMID:25741868
- PMM2: IAGP from ClinVar PMID:10386614; IAGP from ClinVar PMID:28492532
- SMPD1: IAGP from ClinVar PMID:12369017; IAGP from ClinVar PMID:15221801; IAGP from ClinVar PMID:19405096
- RFX7: IAGP from ClinVar PMID:25741868
- NARS1: IAGP from ClinVar PMID:25741868
- RBBP5: IAGP from ClinVar PMID:25741868
- UBR5: IAGP from ClinVar PMID:25741868
- SBDS: IAGP from ClinVar PMID:12496757; IAGP from ClinVar PMID:25741868
- KIF1A: IAGP from ClinVar PMID:25741868; IAGP from ClinVar PMID:28492532
- ABCC6: IAGP from ClinVar PMID:11536079
- NSD2: IAGP from ClinVar; IAGP from ClinVar PMID:25741868
- VRK1: IAGP from ClinVar PMID:19646678
- SMC1A: IAGP from ClinVar PMID:17273969; IAGP from ClinVar PMID:25125236
- DYSF: IAGP from ClinVar PMID:19084402
- HUWE1: IAGP from ClinVar PMID:25741868
- VWF: IAGP from ClinVar PMID:16985174
- PAFAH1B1: IAGP from ClinVar; IAGP from ClinVar PMID:10441340
- FLNA: IAGP from ClinVar PMID:25741868
- VPS13B: IAGP from ClinVar PMID:15141358
- MEFV: IAGP from ClinVar PMID:10090880; IAGP from ClinVar PMID:16378925
- CYP11B2: IAGP from ClinVar PMID:12788848; IAGP from ClinVar PMID:15240589; IAGP from ClinVar PMID:16199547
- RSPH4A: IAGP from ClinVar PMID:16199547
- RAC3: IAGP from ClinVar PMID:25741868
- COL6A1: IAGP from ClinVar PMID:20302629
- ANKLE2: IAGP from ClinVar PMID:25259927
- PQBP1: IAGP from ClinVar; IAGP from ClinVar PMID:25741868
- KCNQ3: IAGP from ClinVar PMID:28492532
- WWOX: IAGP from ClinVar PMID:25741868
- LRRC56: IAGP from ClinVar PMID:28492532
- ZMYND11: IAGP from ClinVar PMID:25217958
- ARMC9: IAGP from ClinVar PMID:25741868
- PUS7: IAGP from ClinVar PMID:25741868
- SLC5A1: IAGP from ClinVar PMID:25741868
- ACTL6A: IAGP from ClinVar PMID:25741868
- MDH2: IAGP from ClinVar PMID:27989324
- ARF6 (ARF GTPase 6): IAGP from ClinVar PMID:25741868
- TERT (telomerase reverse transcriptase): IAGP from ClinVar PMID:28492532
- ATP7B: IAGP from ClinVar PMID:10453196
- OSMR: IAGP from ClinVar PMID:25741868
- STING1: IAGP from ClinVar PMID:25741868
- GJB2 (gap junction protein beta 2): IAGP from ClinVar PMID:10204859; IAGP from ClinVar PMID:10376574
- HMGCS2: IAGP from ClinVar PMID:25741868
- TSC2: IAGP from ClinVar PMID:25741868
- MPI: IAGP from ClinVar PMID:25741868
- KCNQ5: IAGP from ClinVar PMID:28492532
- SETBP1: IAGP from ClinVar PMID:21037274
- ECHDC1: IAGP from ClinVar PMID:25741868
- SIN3A: IAGP from ClinVar; IAGP from ClinVar PMID:25741868
- CHD7: IAGP from ClinVar; IAGP from ClinVar PMID:16155193; IAGP from ClinVar PMID:28492532
- NCF4 (neutrophil cytosolic factor 4): IAGP from ClinVar PMID:28492532
- RYR1: IAGP from ClinVar PMID:25741868; IAGP from ClinVar PMID:28492532
- SPTAN1: IAGP from ClinVar PMID:25741868; IAGP from ClinVar PMID:28492532
- KYNU: IAGP from ClinVar PMID:25741868
- MT-CO1: IAGP from ClinVar PMID:15647368
- EDA: IAGP from ClinVar PMID:25741868
- MYCN: IAGP from ClinVar PMID:25741868
- LDLR: IAGP from ClinVar PMID:11317361
- FANCE (FA complementation group E): IAGP from ClinVar PMID:25741868
- CTC1: IAGP from ClinVar PMID:22899577
- SON: IAGP from ClinVar PMID:25741868
- IGHMBP2: IAGP from ClinVar PMID:14681881
- SYNE2: IAGP from ClinVar PMID:28492532
- SRRT: IAGP from ClinVar PMID:25741868
- SELENON: IAGP from ClinVar PMID:12192640
- SURF1: IAGP from ClinVar PMID:10443880; IAGP from ClinVar PMID:25741868
- FDXR: IAGP from ClinVar PMID:25741868
- TRMU: IAGP from ClinVar; IAGP from ClinVar PMID:19732863
- KANSL1: IAGP from ClinVar PMID:25741868; IAGP from ClinVar PMID:28492532
- ALG2: IAGP from ClinVar PMID:25741868
- ALMS1: IAGP from ClinVar PMID:25741868
- KIF11: IAGP from ClinVar; IAGP from ClinVar PMID:25741868
- PIEZO2: IAGP from ClinVar PMID:24726473
- COMMD8: IAGP from ClinVar PMID:25741868
- SYN1: IAGP from ClinVar PMID:25741868
- PPP5C: IAGP from ClinVar PMID:35361529
- ZBTB20: IAGP from ClinVar PMID:25741868
- BTD: IAGP from ClinVar PMID:10206677
- KCNQ2: IAGP from ClinVar PMID:25741868
- CFTR: IAGP from ClinVar PMID:10639207; IAGP from ClinVar PMID:10719683; IAGP from ClinVar PMID:11186891; 2 more
- GNB1: IAGP from ClinVar PMID:25485910
- ACTA2: IAGP from ClinVar PMID:25741868
- CDK13: IAGP from ClinVar PMID:25741868
- NTHL1: IAGP from ClinVar PMID:25741868
- ARID1B: IAGP from ClinVar; IAGP from ClinVar PMID:17576681; IAGP from ClinVar PMID:22426309; 2 more
- COL2A1: IAGP from ClinVar PMID:17078022
- TTN: IAGP from ClinVar PMID:22335739; IAGP from ClinVar PMID:23396983
- DNMT3A (DNA methyltransferase 3 alpha): IAGP from ClinVar PMID:34315901
- RIT1: IAGP from ClinVar PMID:23791108
- TCF20: IAGP from ClinVar PMID:25741868
- MARS1: IAGP from ClinVar PMID:24103465
- MBTPS2: IAGP from ClinVar PMID:25741868
- PNPO: IAGP from ClinVar PMID:17216302
- PTPN11: IAGP from ClinVar PMID:11704759; IAGP from ClinVar PMID:11992261; IAGP from ClinVar PMID:25741868
- TCF4: IAGP from ClinVar PMID:16199547
- KCNB2: IAGP from ClinVar PMID:25741868
- DGKZ: IAGP from ClinVar PMID:28492532
- CCT6A: IAGP from ClinVar PMID:25741868
- STK11: IAGP from ClinVar PMID:25741868
- PPP2R1A (protein phosphatase 2 scaffold subunit Aalpha): IAGP from ClinVar PMID:25741868
- BRCA2: IAGP from ClinVar PMID:11802209
- CSNK2A1: IAGP from ClinVar; IAGP from ClinVar PMID:11574463
- KCNA2: IAGP from ClinVar PMID:28492532
- RYR3: IAGP from ClinVar PMID:28492532
- SLC26A3 (solute carrier family 26 member 3): IAGP from ClinVar PMID:16199547
- SLC35A2: IAGP from ClinVar; IAGP from ClinVar PMID:25741868
- SLC6A1: IAGP from ClinVar PMID:28492532
- TRIT1: IAGP from ClinVar PMID:25741868
- GRIA4: IAGP from ClinVar PMID:25741868
- LRBA: IAGP from ClinVar; IAGP from ClinVar PMID:25741868
- MYBPC1: IAGP from ClinVar PMID:25741868
- DSP: IAGP from ClinVar PMID:25741868
- NEB: IAGP from ClinVar PMID:25741868
- PPFIA3: IAGP from ClinVar PMID:25741868
- GHR: IAGP from ClinVar PMID:1999489
- CCDC186 (coiled-coil domain containing 186): IAGP from ClinVar PMID:33259146
- SH3BP2: IAGP from ClinVar PMID:28492532
- AFG3L2: IAGP from ClinVar; IAGP from ClinVar PMID:25741868
- KDM1A: IAGP from ClinVar PMID:25741868
- ABCB4: IAGP from ClinVar PMID:25741868
- CLCNKB: IAGP from ClinVar PMID:25741868
- FOXG1: IAGP from ClinVar PMID:19578037
- COL6A2: IAGP from ClinVar; IAGP from ClinVar PMID:17886299
- DPYD: IAGP from ClinVar PMID:10071185
- RNU4-2: IAGP from ClinVar PMID:25741868
- PEX6 (peroxisomal biogenesis factor 6): IAGP from ClinVar PMID:15542397; IAGP from ClinVar PMID:28492532
- NAA15: IAGP from ClinVar PMID:25741868
- YPEL3: IAGP from ClinVar PMID:25741868
- SMARCA4: IAGP from ClinVar PMID:25741868
- YARS1: IAGP from ClinVar PMID:25741868
- CC2D1A (coiled-coil and C2 domain containing 1A): IAGP from ClinVar PMID:25741868
- LRSAM1: IAGP from ClinVar PMID:25741868
- ARFGEF2 (ARF guanine nucleotide exchange factor 2): IAGP from ClinVar PMID:25741868
- MCF2: IAGP from ClinVar PMID:25741868
- PADI3: IAGP from ClinVar PMID:25741868
- PMP22: IAGP from ClinVar PMID:10399754
- ASPM: IAGP from ClinVar PMID:19028728
- ASH1L: IAGP from ClinVar; IAGP from ClinVar PMID:25363760; IAGP from ClinVar PMID:25741868
- SPOP: IAGP from ClinVar PMID:25741868
- HIVEP2: IAGP from ClinVar; IAGP from ClinVar PMID:12527760; IAGP from ClinVar PMID:28492532
- DARS2: IAGP from ClinVar PMID:17384640; IAGP from ClinVar PMID:25741868
- MED12: IAGP from ClinVar PMID:28492532
- RYBP: IAGP from ClinVar PMID:25741868
- CAPN15: IAGP from ClinVar PMID:25741868
- SCN3A: IAGP from ClinVar PMID:28492532
- PTDSS1: IAGP from ClinVar PMID:25741868
- SLC7A7: IAGP from ClinVar PMID:12402335
- SOX5: IAGP from ClinVar PMID:25741868
- MT-TT: IAGP from ClinVar PMID:31965079
- OTC: IAGP from ClinVar PMID:25741868
- SLC26A4: IAGP from ClinVar PMID:10700480; IAGP from ClinVar PMID:11317356
- EMD: IAGP from ClinVar PMID:25741868
- MORC2: IAGP from ClinVar PMID:25741868
- APC: IAGP from ClinVar PMID:1316610
- GRIN1: IAGP from ClinVar PMID:25741868
- ACTG1: IAGP from ClinVar PMID:25741868
- ANO1: IAGP from ClinVar PMID:25741868
- TRAF7: IAGP from ClinVar PMID:25741868
- STAT1: IAGP from ClinVar PMID:25741868
- TUBB3: IAGP from ClinVar PMID:18414213
- CHD2: IAGP from ClinVar PMID:23708187; IAGP from ClinVar PMID:25741868
- TRPC5: IAGP from ClinVar PMID:25741868
- NRAS: IAGP from ClinVar PMID:25741868
- CACNA1D: IAGP from ClinVar; IAGP from ClinVar PMID:28492532
- HAX1: IAGP from ClinVar PMID:17187068
- SUGCT: IAGP from ClinVar PMID:18925613
- CREBBP: IAGP from ClinVar; IAGP from ClinVar PMID:18414213; IAGP from ClinVar PMID:25741868; 1 more
- FGFR3: IAGP from ClinVar PMID:10053006
- SLC1A4: IAGP from ClinVar; IAGP from ClinVar PMID:25741868
- RAB39B (RAB39B, member RAS oncogene family): IAGP from ClinVar PMID:25741868
- SMARCA2: IAGP from ClinVar PMID:22366787
- KLHL7: IAGP from ClinVar PMID:17576681; IAGP from ClinVar PMID:25741868; IAGP from ClinVar PMID:27392078
- CLCN5: IAGP from ClinVar PMID:25741868
- SUCLA2 (succinate-CoA ligase ADP-forming subunit beta): IAGP from ClinVar PMID:25741868
- MSH2: IAGP from ClinVar PMID:25186627
- CDH23: IAGP from ClinVar PMID:18429043
- DYRK1A (dual specificity tyrosine phosphorylation regulated kinase 1A): IAGP from ClinVar; IAGP from ClinVar PMID:25741868
- SLC34A1: IAGP from ClinVar PMID:25741868
- HARS1: IAGP from ClinVar PMID:17576681; IAGP from ClinVar PMID:25741868
- EFL1: IAGP from ClinVar PMID:25741868
- PUF60 (poly(U) binding splicing factor 60): IAGP from ClinVar; IAGP from ClinVar PMID:25741868
- KMT2D: IAGP from ClinVar; IAGP from ClinVar PMID:25741868
- ALG1: IAGP from ClinVar PMID:17576681; IAGP from ClinVar PMID:25741868
- KMT2A: IAGP from ClinVar; IAGP from ClinVar PMID:22795537; IAGP from ClinVar PMID:25741868
- KMT2B: IAGP from ClinVar PMID:25741868
- DDX3X: IAGP from ClinVar; IAGP from ClinVar PMID:22722829; IAGP from ClinVar PMID:25741868; 1 more
- SPART: IAGP from ClinVar PMID:18413476
- EIF2AK2: IAGP from ClinVar PMID:25741868
- GATAD2B (GATA zinc finger domain containing 2B): IAGP from ClinVar PMID:25741868
- UBE2A: IAGP from ClinVar; IAGP from ClinVar PMID:25741868
- EP300: IAGP from ClinVar; IAGP from ClinVar PMID:25741868; IAGP from ClinVar PMID:28492532
- IFIH1 (interferon induced with helicase C domain 1): IAGP from ClinVar PMID:25741868
- BRAF: IAGP from ClinVar; IAGP from ClinVar PMID:11313766; IAGP from ClinVar PMID:15035987; 2 more
- GABRB2: IAGP from ClinVar PMID:25741868
- SLITRK4 (SLIT and NTRK like family member 4): IAGP from ClinVar PMID:25741868
- AP4M1: IAGP from ClinVar PMID:17576681
- CUL7: IAGP from ClinVar PMID:16142236
- ANKRD11: IAGP from ClinVar; IAGP from ClinVar PMID:25741868; IAGP from ClinVar PMID:28449295
- HMGCL: IAGP from ClinVar PMID:12746442
- EPCAM: IAGP from ClinVar PMID:23462293; IAGP from ClinVar PMID:25741868
- HESX1: IAGP from ClinVar PMID:19093031
- PNKP: IAGP from ClinVar PMID:25741868
- SLC16A2: IAGP from ClinVar PMID:20083155
- GRIN2B: IAGP from ClinVar; IAGP from ClinVar PMID:25356899; IAGP from ClinVar PMID:25741868
- SNX27 (sorting nexin 27): IAGP from ClinVar PMID:28492532
- THOC6: IAGP from ClinVar PMID:25741868
- DHX30: IAGP from ClinVar PMID:25741868
- HBB: IAGP from ClinVar PMID:14576320
- FIG4 (FIG4 phosphoinositide 5-phosphatase): IAGP from ClinVar PMID:25741868
- PLEKHG2: IAGP from ClinVar PMID:25741868
- GNAS: IAGP from ClinVar PMID:25741868
- SETD5: IAGP from ClinVar; IAGP from ClinVar PMID:25741868
- SRCAP: IAGP from ClinVar; IAGP from ClinVar PMID:25433523
- KCNA1: IAGP from ClinVar; IAGP from ClinVar PMID:23349320
- LAMA2: IAGP from ClinVar PMID:25741868
- NDUFAF8: IAGP from ClinVar PMID:25741868
- RAF1: IAGP from ClinVar PMID:17603482; IAGP from ClinVar PMID:25741868
- KDM6A: IAGP from ClinVar; IAGP from ClinVar PMID:23076834
- MPV17: IAGP from ClinVar PMID:23714749
- KCNJ10 (potassium inwardly rectifying channel subfamily J member 10): IAGP from ClinVar PMID:24378235
- POGLUT1: IAGP from ClinVar PMID:28492532
- VIPAS39: IAGP from ClinVar PMID:20190753
- GFAP: IAGP from ClinVar PMID:11138011
- FUCA1: IAGP from ClinVar PMID:10094192
- POLG: IAGP from ClinVar PMID:11555352; IAGP from ClinVar PMID:12210792; IAGP from ClinVar PMID:12565911; 1 more
- SLC25A24: IAGP from ClinVar PMID:25741868
- TLK2: IAGP from ClinVar PMID:25741868; IAGP from ClinVar PMID:28492532
- ATP1A3: IAGP from ClinVar PMID:15260953
- BMPR1B: IAGP from ClinVar PMID:25741868
- DVL1: IAGP from ClinVar PMID:25741868
- PHKA2: IAGP from ClinVar PMID:10330341
- PIK3CD: IAGP from ClinVar PMID:17576681
- CHAMP1: IAGP from ClinVar; IAGP from ClinVar PMID:23020937; IAGP from ClinVar PMID:25741868
- HERC1: IAGP from ClinVar; IAGP from ClinVar PMID:28492532
- CIT: IAGP from ClinVar PMID:25741868
- PAH: IAGP from ClinVar PMID:10394930
- ABL1 (ABL proto-oncogene 1, non-receptor tyrosine kinase): EXP from CTD PMID:28288113; IAGP from ClinVar PMID:25741868
- GBE1: IAGP from ClinVar PMID:25741868
- USP9X: IAGP from ClinVar; IAGP from ClinVar PMID:28492532
- ZSWIM6 (zinc finger SWIM-type containing 6): IAGP from ClinVar PMID:25741868
- CYP17A1: IAGP from ClinVar PMID:10720067
- BICRA (BRD4 interacting chromatin remodeling complex associated protein): IAGP from ClinVar PMID:25741868
- SYT1: IAGP from ClinVar PMID:25741868
- ASIP: ISO from CTD PMID:32937126
- ACTL6B: IAGP from ClinVar PMID:25741868
- ACADS (acyl-CoA dehydrogenase short chain): IAGP from ClinVar PMID:14506246
- DNM1L: IAGP from ClinVar PMID:20696759
- GHSR: IAGP from ClinVar PMID:14715843
- G6PC1: IAGP from ClinVar PMID:10094563
- IFT172: IAGP from ClinVar PMID:25741868
- TRPM4: IAGP from ClinVar PMID:21887725
- IDUA: IAGP from ClinVar PMID:25741868
- KDM3B: IAGP from ClinVar; IAGP from ClinVar PMID:25741868
- DES: IAGP from ClinVar PMID:17325244
- DPAGT1: IAGP from ClinVar PMID:22742743; IAGP from ClinVar PMID:25741868
- PALB2: IAGP from ClinVar PMID:25741868
- SCN5A: IAGP from ClinVar PMID:12106943
- KCNV2: IAGP from ClinVar PMID:17896311
- PITX2 (paired like homeodomain 2): IAGP from ClinVar PMID:15895993
- PCDH19: IAGP from ClinVar PMID:25741868
- PDHA1 (pyruvate dehydrogenase E1 subunit alpha 1): IAGP from ClinVar; IAGP from ClinVar PMID:25741868
- GUCY2C (guanylate cyclase 2C): IAGP from ClinVar PMID:25741868
- KAT6B: IAGP from ClinVar PMID:22265014; IAGP from ClinVar PMID:25741868
- ARSL: IAGP from ClinVar PMID:17576681
- MIPEP: IAGP from ClinVar PMID:25741868; IAGP from ClinVar PMID:27799064
- ERCC8: IAGP from ClinVar PMID:19894250
- CDC42: IAGP from ClinVar PMID:25741868

Genes annotated directly: IAGP from ClinVar (90):
ACTB ADAM17 ADAR ADNP AGO2 ARID1A ARID2 ATP2B1 BCAP31 BRPF1 CACNA1A CIC CLCN4 COG4 COPB1 CSNK2B CTCF CUL4B EEF2 EIF5A EPS8 ERF FAT4 GBA1 GPD1
GRIN2A GRIN2D HNRNPU ITGA7 JAG1 KCNK9 LAMA5 LAS1L MATR3 MED13L METTL23 MSTO1 MT-ATP6 MT-CYB MTOR MYH7 MYH9 NDUFA12 NEXMIF NPRL3 NRXN3 OPHN1 OXA1L PACS1 PAPPA2
PHACTR1 PHIP PMPCA POLR1A PPARG PPP2R5D PREX2 PRPS1 PTCHD1 PTPRT RAD54L2 RAI1 RERE RET RPL10 SAMD9 SCAF1 SCAPER SCN8A SHANK1 SMARCA5 SMARCD2 SMC3 SMS STAG1
STAG2 STAT3 SYNE4 SYT12 TAF1 TRIP12 TRRAP TUBB UBA2 UNC80 USP7 WASF1 YARS2 ZBTB18 ZNF668

Further genes annotated to more specific terms (3):
DPP9, FTO, HRAS

Identifier: DOID:9001276
Parent terms: is a Signs and Symptoms
Child terms with annotated genes: cardiofaciocutaneous syndrome (7); Growth Retardation, Developmental Delay, Coarse Facies, and Early Death (1); Immunodeficiency 111 (1)
